Organism: Homo sapiens
Source: TISSUES (Jensen lab), knowledge channel; confidence from 1 to 5
Aspect: BrendaTissueOBO

Genes annotated directly: confidence 4, UniProtKB-RC (13):
- ANGPTL7 (angiopoietin like 7)
- BCAR1 (BCAR1 scaffold protein, Cas family member)
- CLCA2 (chloride channel accessory 2)
- COL12A1 (collagen type XII alpha 1 chain)
- CTSV (cathepsin V)
- DAPL1 (death associated protein like 1)
- FGFR2 (fibroblast growth factor receptor 2)
- KCNE1 (potassium voltage-gated channel subfamily E regulatory subunit 1)
- KRT12 (keratin 12)
- LUM (lumican)
- MGARP (mitochondria localized glutamic acid rich protein)
- SLC4A4 (solute carrier family 4 member 4)
- UPK1B (uroplakin 1B)

Term: cornea
The transparent part of the coat of the eyeball that covers the iris and pupil and admits light to the interior.
Identifier: BTO:0000286
Parent terms: part of eye
Child terms with annotated genes: corneal epithelium (6)
